Organism: Xenopus tropicalis
Source: Gene Ontology annotations
Aspect: biological process
Evidence codes: IBA biological aspect of ancestor; IEA electronic annotation; ISS sequence or structural similarity

Genes annotated directly (7):
- brinp1: involved in, IBA
- brinp2: involved in, IBA
- brinp3: involved in, IBA
- ripply3 (ripply transcriptional repressor 3): acts upstream of or within, ISS
- stra8: acts upstream of or within, IEA
- tbx1 (T-box 1): acts upstream of or within, ISS
- tesc (tescalcin): acts upstream of or within, ISS

GO term: cellular response to retinoic acid
Any process that results in a change in state or activity of a cell (in terms of movement, secretion, enzyme production, gene expression, etc.) as a result of a retinoic acid stimulus.
Identifier: GO:0071300
Synonyms: cellular response to vitamin A acid
Parent terms: is a response to retinoic acid; is a cellular response to lipid; is a cellular response to oxygen-containing compound
